Relations of Homo sapiens RPS6 in MSigDB transcription factor motif sets, through Pathway Commons

RPS6 has its expression controlled by ELK1; GABPA; GABPB2.